Gene set: MP_ABNORMAL_KIDNEY_INTERSTITIUM_MORPHOLOGY
Species: Mus musculus
Database: MSigDB 2026.2.Mm, Mammalian Phenotype Ontology
Description: any structural anomaly of the kidney region located between the nephrons, ureteric epithelia (ureteric tips, trunk and collecting duct system) and renal vasculature, and composed of renal support cells, including fibroblasts and macrophages, and mesenchymal stroma or interstitial cells; the renal vasculature lies within the renal interstitium but is not a part of it; various conditions can lead to scarring (fibrosis) and congestion of this area, which can cause kidney dysfunction and failure
Exact source: MP:0011425

Members (63):
Fryl, Xdh, Lama5, Gdnf, Wwtr1, Rasal1, Lgmn, Col4a4, Glis2, Agt, Mitf, Magi2, Uox, Trpv5, Mpv17, Aga, Crim1, Cd151, Mocos, Hspa5, Agtr1a, Dact3, Tmem218, Fbln7, Ins2,
Wt1, Cd1d1, Kcnn4, Crb3, Ren1, Bcl2, Grhpr, Nphp3, Kcp, Smad3, Pkd1, Fan1, Pkhd1, Kctd1, Pdss2, Trps1, Myo1e, Umod, Col4a5, Invs, Slc2a9, Mas1, Col4a3, Aprt, Rtn3,
Lin7c, Dcn, Aqp2, Ncf2, Zng1, Lbr, Agtr2, Sdccag8, Ptgs2, Upk1a, Lep, Mir204, Nos3
